microRNA set: positive regulation of protein localization to phagocytic vesicle (GO:1905171)
Species: Mus musculus
Database: miEAA, GO Annotations indirect mature

microRNAs (21):
mmu-let-7b-5p, mmu-miR-124-3p, mmu-miR-149-5p, mmu-miR-15a-5p, mmu-miR-17-5p, mmu-miR-1958, mmu-miR-1971, mmu-miR-1981-5p, mmu-miR-19b-3p, mmu-miR-3092-3p, mmu-miR-3110-5p, mmu-miR-324-3p, mmu-miR-329-3p, mmu-miR-362-3p, mmu-miR-466i-3p, mmu-miR-5125, mmu-miR-541-5p, mmu-miR-696, mmu-miR-758-3p, mmu-miR-7b-5p, mmu-miR-9-5p
